Organism: Homo sapiens
Source: Gene Ontology annotations
Aspect: molecular function
Evidence codes: IDA direct assay; IEA electronic annotation

Genes annotated directly (2):
- HSD11B1 (hydroxysteroid 11-beta dehydrogenase 1): enables, IEA
- HSD11B1L (hydroxysteroid 11-beta dehydrogenase 1 like): enables, IDA PMID:19436836; IEA

GO term: cortisol dehydrogenase (NADP+) activity
Catalysis of the reaction: cortisol + NADP+ = cortisone + NADPH + H+.
Identifier: GO:0102196
Parent terms: is a 11-beta-hydroxysteroid dehydrogenase (NADP+) activity
